Organism: Homo sapiens
Source: miEAA, MNDR precursor

microRNAs (1):
hsa-let-7c

microRNA set: Williams-beuren syndrome
